mismatch repair
Xenopus laevis, Gene Ontology annotations

A system for the correction of errors in which an incorrect base, which cannot form hydrogen bonds with the corresponding base in the parent strand, is incorporated into the daughter strand. The mismatch repair system promotes genomic fidelity by repairing base-base mismatches, insertion-deletion loops and heterologies generated during DNA replication and recombination.

Identifier: GO:0006298
Synonyms: MMR
Parent terms: is a DNA repair
Aspect: biological process
Evidence codes: IEA electronic annotation; ISS sequence or structural similarity

Genes annotated directly (3):
- rpa2.S (replication protein A2 S homeolog): acts upstream of or within, ISS
- exo1.S (exonuclease 1 S homeolog): acts upstream of or within, ISS
- rpa2.L (replication protein A2 L homeolog): acts upstream of or within, ISS

Genes annotated directly: acts upstream of or within, IEA (9):
mlh1.S, mlh3.L, msh2.L, msh3.L, msh5.L, msh6.L, pms1.S, pms2.L, rnaseh2a.L
